# regulation of cell junction assembly

Organism: Drosophila melanogaster
Source: Gene Ontology annotations
Aspect: biological process
Evidence codes: IBA biological aspect of ancestor; IGI genetic interaction; IMP mutant phenotype

Any process that modulates the frequency, rate or extent of cell junction assembly.

Genes annotated directly (3):
- Prm (Paramyosin): involved in, IBA
- Pten (Phosphatase and tensin homolog): involved in, IMP PMID:23707736
- Rok (Rho kinase): involved in, IGI with Pten PMID:23707736; IBA

Further genes annotated to more specific terms (129):
Kat60 Srpk79D mir-315 Patr-1 dysc brat stan atl nwk nmo mir-8 htl cup Synd RhoGAP68F mir-958 Cdc42 Snx16 Syp spict rictor Pi3K92E cpb wnd Sec8
Fsn spin Smn Syx4 RhoGAP92B Liprin-beta pum Arp2 CaMKII CASK Arfip Cul2 PIP5K59B alpha-Spec btl kis Octbeta1R mir-219 mTor Nf1 Tao wit Pak3 Vav Src64B
Src42A mnb Rheb Ank2 Cip4 mr WASp sgg raptor gbb Akt Rae1 Sin1 Syn2 Ube3a Pak LanA Cdk5 SkpA Mob4 Nsf2 Trpml Strip Rab8 Fak
dlg1 ringer Dad HSPC300 Cals ewg stj hiw TBPH spas Med cac Arp3 Spn Galphao trio Mob2 metro Fmr1 gig Pi4KIIIalpha Mad Abp1 beta-Spec futsch
sax Cul5 Rac1 Itgbn nanos CG42638 mir-289 Fas2 Liprin-gamma Syn1 plum Eps-15 dbo spartin simj slo Tbce Octbeta2R Csk ena Sdc veli Nedd4 caz scb
stau unc-104 tkv Abl

Identifier: GO:1901888
Parent terms: is a regulation of cellular component biogenesis; is a regulation of cellular component organization
Regulates: regulates cell junction assembly
Child terms with annotated genes: regulation of synapse assembly (129); negative regulation of cell junction assembly (46); positive regulation of cell junction assembly (48)
